Organism: Gallus gallus
Source: Gene Ontology annotations
Aspect: biological process
Evidence codes: IBA biological aspect of ancestor; IEA electronic annotation

Genes annotated directly (1):
- TLCD1 (TLC domain containing 1): involved in, IBA; IEA

Genes annotated directly: involved in, IEA (9):
- BAIAP2L2 (BAI1 associated protein 2 like 2)
- BAIAP2 (BAI1 associated protein 2)
- OSBPL2 (oxysterol binding protein like 2)
- MTSS1L (MTSS1L, I-BAR domain containing)
- BAIAP2L1 (BAI1 associated protein 2 like 1)
- ANK3 (ankyrin 3)
- SLC9A3R1 (SLC9A3 regulator 1)
- MTSS1 (MTSS1, I-BAR domain containing)
- SPTBN1 (spectrin beta, non-erythrocytic 1)

Genes annotated directly: involved in, IBA (4):
FER1L6, FER1L4, TLCD2, OTOF

Further genes annotated to more specific terms (66):
- A0A8V0Z7X1
- ABCD2 (ATP binding cassette subfamily D member 2)
- ANO3 (anoctamin 3)
- ANO4 (anoctamin 4)
- ANO6 (anoctamin 6)
- ANO9 (anoctamin 9)
- ARV1 (ARV1 homolog, fatty acid homeostasis modulator)
- ATG9A (autophagy related 9A)
- BIN1 (bridging integrator 1)
- BIN2 (bridging integrator 2)
- BIN3 (bridging integrator 3)
- CAV1 (caveolin 1)
- CAV2 (caveolin 2)
- CAV3 (caveolin 3)
- CHMP1B (charged multivesicular body protein 1B)
- CHMP2A (charged multivesicular body protein 2A)
- CHMP2B (charged multivesicular body protein 2B)
- CHMP3 (charged multivesicular body protein 3)
- CHMP4C (charged multivesicular body protein 4C)
- CHMP5 (charged multivesicular body protein 5)
- CHMP7 (charged multivesicular body protein 7)
- CLPTM1L (CLPTM1 like)
- CLU (clusterin)
- COL5A1 (collagen type V alpha 1 chain)
- DEGS1 (delta 4-desaturase, sphingolipid 1)
- DYSF (dysferlin)
- EMP2 (epithelial membrane protein 2)
- FA2H (fatty acid 2-hydroxylase)
- FNBP1L (formin binding protein 1 like)
- HDAC3 (histone deacetylase 3)
- ILK (integrin linked kinase)
- LOC107049991 (EH domain-containing protein 2-like)
- LOC107055991 (autophagy-related protein 9A-like)
- MICALL1 (MICAL like 1)
- MPP5 (membrane palmitoylated protein 5)
- MYH9 (myosin, heavy chain 9, non-muscle)
- MYRF (myelin regulatory factor)
- NDRG1 (N-myc downstream regulated 1)
- P2RX7 (purinergic receptor P2X 7)
- PACSIN1 (protein kinase C and casein kinase substrate in neurons 1)
- PACSIN2 (protein kinase C and casein kinase substrate in neurons 2)
- PACSIN3 (protein kinase C and casein kinase substrate in neurons 3)
- PLSCR1 (phospholipid scramblase 1)
- PLSCR5 (phospholipid scramblase family member 5)
- PRKCDBP (protein kinase C delta binding protein)
- PTPRC (protein tyrosine phosphatase, receptor type C)
- RAB3A (RAB3A, member RAS oncogene family)
- SERINC2 (serine incorporator 2)
- SERINC3 (serine incorporator 3)
- SMPD1 (sphingomyelin phosphodiesterase 1)
- SNX18 (sorting nexin 18)
- SNX33 (sorting nexin 33)
- SYT11 (synaptotagmin 11)
- SYT7 (synaptotagmin VII)
- SYTL4 (synaptotagmin like 4)
- TMEM41B (transmembrane protein 41B)
- TMEM63B (transmembrane protein 63B)
- TRPC5 (transient receptor potential cation channel subfamily C member 5)
- UGCG (UDP-glucose ceramide glucosyltransferase)
- VDAC2 (voltage dependent anion channel 2)
- VMP1 (vacuole membrane protein 1)
- WHAMM (WAS protein homolog associated with actin, golgi membranes and microtubules)
- XKR4 (XK related 4)
- XKR6 (XK related 6)
- XKR7 (XK related 7)
- XKR8 (XK related 8)

GO term: plasma membrane organization
A process that is carried out at the cellular level which results in the assembly, arrangement of constituent parts, or disassembly of the plasma membrane.
Identifier: GO:0007009
Synonyms: plasma membrane organisation
Parent terms: is a membrane organization; part of endomembrane system organization
Child terms with annotated genes: plasma membrane repair (15); plasma membrane phospholipid scrambling (21); T-tubule organization (3); myelin maintenance (7); plasma membrane raft localization (1); plasma membrane raft organization (7); integrin biosynthetic process (1); regulation of plasma membrane sterol distribution (1); plasma membrane tubulation (12); cornified envelope assembly (2)
